Organism: Homo sapiens
Source: Harmonizome dataset PFOCR Pathway Figure Associations 2023
Set type: pathway

Genes (14):
ACADVL, METAP2, INSIG1, GNG3, INSIG2, SHC2, ATF5, IL24, GNB1, PPP1R15A, PVALB, SLK, LTB4R, PLD2

Set: PMC2390572__F10
MCF10A Pathway 2 affected by TFIIS knockdown (Pathway Figure Optical Character Recognition, )
Study: PMC2390572
Link: https://pfocr.wikipathways.org/figures/PMC2390572__F10.html
